microRNA set: Trpm3
Species: Mus musculus
Database: miEAA, miRTarBase mature

microRNAs (12):
- mmu-miR-34b-5p
- mmu-miR-181a-5p
- mmu-miR-466k
- mmu-miR-713
- mmu-miR-1950
- mmu-miR-217-5p
- mmu-miR-466d-5p
- mmu-miR-466i-5p
- mmu-miR-466l-5p
- mmu-miR-434-3p
- mmu-miR-3089-3p
- mmu-miR-134-5p
